PMC3380091 F3
Homo sapiens, Enrichr library PFOCR Pathways 2023

Study: PMC3380091
Set type: genes read from a pathway figure of a published paper
Resource: https://pfocr.wikipathways.org/

Genes (9):
- TRH (thyrotropin releasing hormone)
- MAOA (monoamine oxidase A)
- CCKBR (cholecystokinin B receptor)
- MMP2 (matrix metallopeptidase 2)
- SHCBP1 (SHC binding and spindle associated 1)
- ESR1 (estrogen receptor 1)
- HIF1A (hypoxia inducible factor 1 subunit alpha)
- BAD (BCL2 associated agonist of cell death)
- JAK2 (Janus kinase 2)
